HMDB Metabolites of Enzymes
Organism: Homo sapiens
Source: Harmonizome
Biomolecular interactions between metabolites and proteins, such as processing enzymes, curated from literature

## 22b-Hydroxycholesterol
Genes: CYP11A1

## Phenacemide
Genes: SCN1A

## 3-Oxo-OPC6-CoA
An organic molecule that has formula C37H58N7O19P3S. (Chemical Entities of Biological Interest Ontology, CHEBI_80455)
Genes: ACAA1

## 5-Carboxy-2-pentenoyl-CoA
A polyol that has formula C27H42N7O19P3S. (Chemical Entities of Biological Interest Ontology, CHEBI_34453)
Genes: ECHS1, EHHADH, HADHA

## CL(22:6(4Z,7Z,10Z,13Z,16Z,19Z)/18:2(9Z,12Z)/18:1(11Z)/18:1(11Z))
Genes: APOH, CRLS1, LCLAT1

## Isoflurophate
Genes: ACHE, BCHE

## Atropine
A racemate composed of equimolar concentrations of (S)- and (R)-atropine . It is obtained from deadly nightshade (Atropa belladonna) and other plants of the family Solanaceae. (Chemical Entities of Biological Interest Ontology, CHEBI_16684)
Genes: CHRM1, CHRM2, CHRM3, CHRM4, CHRM5, CYP1A2

## Leukotriene D4
A leukotriene that is (7E,9E,11Z,14Z)-icosa-7,9,11,14-tetraenoic acid substituted by a hydroxy group at position 5 (5S) and a L-cysteinylglycinyl group at position 6 (6R). (Chemical Entities of Biological Interest Ontology, CHEBI_28666)
Genes: CYSLTR1, GGT1, GGT5, GGT6, GGT7

## (S)-3-Hydroxytetradecanoyl-CoA
A (S)-3-hydroxyacyl-CoA that has formula C35H62N7O18P3S. (Chemical Entities of Biological Interest Ontology, CHEBI_27466)
Genes: ECHS1, EHHADH, HADH, HADHA, HSD17B10, HSD17B4

## Oxacillin
A penicillin antibiotic carrying a 5-methyl-3-phenylisoxazole-4-carboxamide group at position 6. (Chemical Entities of Biological Interest Ontology, CHEBI_7809)
Genes: SLC15A1, SLC15A2

## LysoPE(0:0/18:1(11Z))
Genes: ENPP2

## CDP-DG(18:1(11Z)/18:0)
Genes: CDIPT, CDS1, CDS2, PGS1

## Toremifene
Genes: ABCB1, CYP1A1, CYP1A2, CYP3A4, ESR1

## 3,4-Dihydroxymandelic acid
A catechol that is the 3,4-dihydroxy derivative of mandelic acid; a metabolite of L-dopa. (Chemical Entities of Biological Interest Ontology, CHEBI_27637)
Genes: ALDH1A3, ALDH3A1, ALDH3B1, ALDH3B2, COMT

## CL(18:2(9Z,12Z)/18:2(9Z,12Z)/18:1(9Z)/16:0)
Genes: APOH, CRLS1, LCLAT1

## Vorinostat
Genes: HDAC2, HDAC3

## Fusidic Acid
A steroid antibiotic that is isolated from the fermentation broth of Fusidium coccineum. (Chemical Entities of Biological Interest Ontology, CHEBI_29013)
Genes: ABCB11, ABCC2

## LysoPE(0:0/18:3(9Z,12Z,15Z))
Genes: ENPP2

## 3-Mercaptolactate-cysteine disulfide
Genes: MPST

## Bimatoprost
Genes: AKR1C3, PTGER1, PTGER3, PTGFR

## Mestranol
Genes: CYP2C9, ESR1

## Nadolol
Nadolol is a diastereoisomeric mixture consisting of equimolar amounts of the four possible 2,3-cis-isomers of 5-[3-(tert-butylamino)-2-hydroxypropoxy]-1,2,3,4-tetrahydronaphthalene-2,3-diol. (Chemical Entities of Biological Interest Ontology, CHEBI_7444)
Genes: ABCB1, ADRB1, ADRB2

## 2-Hydroxyphytanoyl-CoA
A multi-methyl-branched fatty acyl-CoA having 2-hydroxyphytanoyl as the S-acyl group. (Chemical Entities of Biological Interest Ontology, CHEBI_15475)
Genes: HACL1, PHYH

## Nabilone
Genes: CNR1

## LysoPE(0:0/24:1(15Z))
Genes: ENPP2

## LysoPE(20:3(8Z,11Z,14Z)/0:0)
Genes: ENPP2

## CoA-[4'-phosphopantetheine]
Genes: AASDHPPT

## LysoPE(0:0/22:4(7Z,10Z,13Z,16Z))
Genes: ENPP2

## Edetic Acid
Genes: ADA, CYP19A1, CYP1A2, PON3

## Mivacurium
Genes: BCHE, CHRM2, CHRM3, CHRNA2

